GO term: apolipoprotein binding
Species: Xenopus tropicalis
Database: Gene Ontology annotations
Description: Binding to an apolipoprotein, the protein component of a lipoprotein complex.
Identifier: GO:0034185
Parent terms: is a protein binding
Aspect: molecular function
Evidence codes: IBA biological aspect of ancestor; IEA electronic annotation

Genes annotated directly (4):
- lipc (lipase C, hepatic type): enables, IBA
- vldlr (very low density lipoprotein receptor): enables, IBA
- ldlr (low density lipoprotein receptor): enables, IEA
- lpl (lipoprotein lipase): enables, IBA
